# negative regulation of optical nerve axon regeneration

Organism: Homo sapiens
Source: Gene Ontology annotations
Aspect: biological process
Evidence codes: IEA electronic annotation

Any process that stops, prevents or reduces the frequency, rate or extent of optical nerve axon regeneration.

Genes annotated directly (1):
- RTCA (RNA 3'-terminal phosphate cyclase): involved in, IEA

Identifier: GO:1905592
Synonyms: down regulation of optical nerve axon regeneration; down-regulation of optical nerve axon regeneration; downregulation of optical nerve axon regeneration
Parent terms: is a negative regulation of axon regeneration; is a regulation of optical nerve axon regeneration
Regulates: negatively regulates optical nerve axon regeneration
